# interleukin-4 receptor binding (GO:0005136)

Organism: Mus musculus
Source: miEAA, GO Annotations indirect mature

microRNAs (4):
- mmu-miR-3470b
- mmu-miR-582-3p
- mmu-miR-3067-5p
- mmu-miR-692
